# urinary bladder cancer (part 2 of 2)

Organism: Rattus norvegicus
Source: Rat Genome Database disease ontology annotations
Evidence codes: IDA direct assay; IEP expression pattern; ISO sequence orthology; ISS sequence or structural similarity

An urinary system cancer that results in malignant growth located in the urinary bladder.

Genes annotated directly: ISO from ClinVar, continued:
Clic4, Clint1, Clip1, Clk1, Clk2, Clk4, Cln3, Cln5, Clns1a, Clock, Clpb, Clptm1, Clpx, Clstn1, Clta, Cltc, Cluh, Clxn, Cmas, Cmss1, Cmtm2b, Cmya5, Cnbp, Cnksr1, Cnksr3,
Cnnm2, Cnot1, Cnot10, Cnot11, Cnot6, Cntn1, Cntn3, Cntnap1, Cntnap4, Cntrob, Coasy, Cog2, Cog3, Cog4, Cog5, Cog7, Cog8, Coil, Col11a1, Col11a2, Col12a1, Col13a1, Col15a1, Col17a1, Col18a1,
Col22a1, Col24a1, Col27a1, Col28a1, Col3a1, Col4a1, Col4a6, Col5a1, Col5a2, Col5a3, Col6a1, Col6a2, Col7a1, Col9a2, Col9a3, Colec11, Colgalt1, Commd6, Commd7, Comp, Copa, Copb1, Copb2, Copg1, Copg2,
Coprs, Cops2, Cops3, Cops5, Cops6, Coq8a, Coro1a, Cox4i1, Cox7a2l, Coxfa4, Cpa3, Cpa6, Cpap, Cpd, Cplane1, Cplane2, Cpne1, Cpne3, Cpne4, Cpne5, Cpne7, Cpne8, Cpq, Cpsf1, Cpsf2,
Cpsf3, Cpt1c, Cpz, Crabp2, Cracdl, Crat, Crb1, Creb3l4, Crebl2, Crebzf, Creg2, Creld1, Crem, Crh, Crhr2, Crim1, Crlf1, Crls1, Crnkl1, Crtac1, Crtc2, Crybb3, Crybg1, Crybg2, Crygn,
Cryl1, Crym, Cryzl1, Cs, Csde1, Cse1l, Csk, Csmd2, Csnk1g1, Csnk2a1, Cspg4, Cspp1, Csrnp1, Csrnp2, Cstf2, Cstpp1, Ctag2, Ctbp2, Ctc1, Ctcf, Ctnna3, Ctnnd2, Ctns, Ctps1, Ctr9,
Ctsh, Ctsl, Ctso, Ctss, Cttn, Cttnbp2, Ctu2, Cubn, Cuedc1, Cuedc2, Cul2, Cul4a, Cul4b, Cul9, Cuta, Cutc, Cux1, Cwc15, Cwf19l1, Cxadr, Cxcl9, Cxhxorf38, Cxxc1, Cyb561d1, Cyb5d2,
Cyb5r2, Cyb5rl, Cyfip2, Cyp11a1, Cyp27a1, Cyp2d4, Cyp2j4, Cyp4f1, Cyp51, Cyria, Cyrib, Cyth3, Czib, Daam1, Daam2, Dab1, Dab2ip, Daglb, Dalrd3, Dao, Dap3, Dapk2, Daxx, Dbf4b, Dcaf1,
Dcaf11, Dcaf13, Dcaf6, Dcc, Dclre1a, Dcph1, Dcps, Dcst1, Dcst2, Dct, Dctn1, Dctn2, Dcun1d1, Dcun1d4, Dcun1d5, Dda1, Ddah2, Ddb1, Ddb2, Ddhd2, Ddi2, Ddias, Ddo, Ddr1, Ddr2,
Ddx1, Ddx17, Ddx19a, Ddx20, Ddx21, Ddx23, Ddx24, Ddx31, Ddx42, Ddx46, Ddx47, Ddx49, Ddx51, Ddx54, Ddx56, Ddx60, Deaf1, Decr2, Dele1, Dennd1b, Dennd2a, Dennd2b, Dennd2c, Dennd3, Dennd4a,
Dennd4b, Dennd4c, Depdc1, Depdc5, Derl2, Dffa, Dgat2, Dgka, Dgkg, Dgki, Dgkk, Dgkz, Dhdds, Dhdh, Dhodh, Dhps, Dhrs2, Dhrs3, Dhrs4, Dhrs7, Dhrs7b, Dhrs9, Dhtkd1, Dhx16, Dhx29,
Dhx30, Dhx33, Dhx34, Dhx35, Dhx36, Dhx38, Dhx40, Dhx57, Dhx8, Dhx9, Dicer1, Dimt1, Dip2a, Dip2b, Dis3l2, Disp1, Dixdc1, Dkc1, Dlat, Dlg1, Dlg2, Dlg4, Dlg5, Dlgap1, Dlgap5,
Dlx5, Dmac2, Dmbt1, Dmd, Dmkn, Dmtf1, Dmxl1, Dmxl2, Dnaaf1, Dnaaf11, Dnaaf5, Dnah1, Dnah10, Dnah17, Dnah2, Dnah3, Dnah6, Dnah7, Dnah8, Dnah9, Dnaja1, Dnaja3, Dnaja4, Dnajb1, Dnajb6,
Dnajc1, Dnajc10, Dnajc13, Dnajc14, Dnajc15, Dnajc16, Dnajc17, Dnajc19, Dnajc21, Dnajc22, Dnajc4, Dnajc8, Dnajc9, Dnhd1, Dnm1l, Dnm2, Dnm3, Dnmt3b, Dock5, Dock6, Dock7, Dock8, Dock9, Dohh, Dok5,
Dok6, Dolpp1, Donson, Dpagt1, Dph1, Dph2, Dph7, Dpp3, Dpp7, Dpp9, Dppa2, Dpy19l4, Dpysl2, Dram1, Draxin, Drc4, Drd1, Drg1, Dscam, Dsn1, Dstn, Dstyk, Dtnb, Dtnbp1, Dtymk,
Duox1, Duox2, Duoxa1, Duoxa2, Dus1l, Dusp10, Dusp19, Dusp3, Dusp9, Dvl1, Dync1i1, Dynlrb1, Dyrk1a, Dyrk1b, Dyrk4, Dzank1, E2f7, Ebna1bp2, Ebp, Ecd, Ece1, Echdc2, Eci1, Ecpas, Ect2l,
Edaradd, Edc3, Edc4, Edem3, Edil3, Edn1, Eef1d, Eef1g, Eef2, Eef2k, Eef2kmt, Eefsec, Efcab5, Efcc1, Efhd2, Efl1, Efnb2, Eftud2, Ehbp1, Ehbp1l1, Ehd4, Ehf, Ehhadh, Ehmt1, Ehmt2,
Eif2a, Eif2ak1, Eif2ak2, Eif2ak3, Eif2ak4, Eif2b1, Eif2b3, Eif2b5, Eif2s2, Eif3a, Eif3b, Eif3d, Eif3e, Eif3g, Eif3i, Eif3j, Eif4a2, Eif4a3, Eif4b, Eif4e2, Eif4enif1, Eif4g1, Eif4g3, Eif5, Eif5b,
Elac2, Elapor2, Elavl1, Elf3, Ell, Elmo2, Elmod2, Eloa, Elovl5, Elp1, Elp2, Emb, Emc2, Eme2, Emilin2, Emp2, Enah, Eno1, Enosf1, Enpp2, Enpp3, Ensa, Entpd2, Entpd6, Entr1,
Entrep3, Ep400, Epas1, Epb41, Epb41l2, Epb41l4b, Epcam, Epg5, Epha1, Epha2, Epha5, Epha7, Ephb6, Epn3, Eprs1, Eps15, Eps15l1, Eps8l1, Eral1, Erc1, Ercc1, Ergic2, Erh, Eri2, Erich1,
Ermap, Ermp1, Ero1b, Erp44, Esam, Esrp1, Esyt1, Etf1, Etv3l, Etv6, Evi5l, Evpl, Ewsr1, Exoc5, Exoc6, Exoc7, Exosc10, Exosc7, Exosc9, Exph5, Ext2, Eya1, Eya2, Eya3, Ezh1,
F11r, F5, F8, Faah, Faap24, Fabp6, Fads3, Faf1, Fam117b, Fam120b, Fam120c, Fam135b, Fam13a, Fam13c, Fam162a, Fam168b, Fam169a, Fam193a, Fam20b, Fam219a, Fam221a, Fam227b, Fam234a, Fam234b, Fam3c,
Fam50a, Fam53a, Fam53c, Fam72a, Fam76b, Fam90a1a, Fam91a1, Fam98a, Fam98c, Fancb, Fancd2, Fancg, Fanci, Fancm, Fank1, Fap, Far1, Far2, Farp1, Fastkd2, Fat1, Fat4, Fau, Fbh1, Fbln1,
Fbn1, Fbn2, Fbp1, Fbxl16, Fbxl20, Fbxl5, Fbxl6, Fbxo10, Fbxo22, Fbxo24, Fbxo27, Fbxo3, Fbxo38, Fbxo41, Fbxo42, Fbxo43, Fbxo7, Fbxw7, Fbxw9, Fcgbp, Fcgr2b, Fcho2, Fcrl2, Fcrl5, Fcsk,
Fdft1, Fdps, Fer, Fer1l6, Fermt1, Fez1, Ffar3, Fgd1, Fgd3, Fgd5, Fgf12, Fggy, Fgr, Fh, Fhip1b, Fhl1, Fhod3, Fibp, Fig4, Fip1l1, Firrm, Fis1, Fkbp5, Fkbp7, Fkbp9,
Fktn, Flacc1, Flna, Flnb, Flot1, Flot2, Fmn1, Fmo1, Fmo4, Fmr1, Fn3k, Fn3krp, Fnbp4, Fndc1, Fndc3b, Fnta, Focad, Folr2, Fos, Foxf2, Foxm1, Foxp1, Fpgs, Fra10ac1, Fras1,
Frem2, Frg1, Frmd8, Frmpd2, Fry, Fryl, Fstl5, Ftcd, Ftl1, Ftsj1, Ftsj3, Fubp1, Fuca2, Fundc2, Fus, Fut8, Fxr1, Fxyd3, Fyco1, Fyn, Fzd6, G2e3, G3bp2, G6pc1, G6pd,
Gabbr1, Gabbr2, Gabrb2, Gabrr1, Gale, Galnt1, Galnt11, Galnt13, Galnt16, Galnt3, Galnt7, Ganab, Ganc, Gapdh, Gapvd1, Gar1, Garem1, Garnl3, Gars1, Gart, Gas2, Gas2l1, Gata2, Gata3, Gatad2b,
Gatb, Gatd3a, Gba2, Gbf1, Gbgt1, Gbp2, Gbp4, Gbp5, Gbp6, Gbp7, Gcat, Gcc2, Gcfc2, Gcn1, Gdap1l1, Gde1, Gdf15, Gdi2, Gemin2, Gemin5, Get3, Get4, Gfm1, Gfral, Gfus,
Gga2, Gga3, Ggn, Ggnbp2, Ggps1, Ghdc, Ghitm, Gigyf1, Gigyf2, Gimap6, Gins1, Gipc3, Git2, Gk, Glb1, Glb1l2, Glg1, Gli3, Gli4, Glis3, Glmp, Glo1, Glra3, Glrx2, Glt8d1,
Glyr1, Gmcl1, Gmip, Gmppb, Gnai3, Gnal, Gnas, Gnb5, Gng7, Gnpat, Gnpda2, Gnptab, Golga1, Golga2, Golga5, Golga7, Golgb1, Golim4, Golm1, Gon4l, Gorasp1, Gosr1, Got1, Got2, Gpaa1,
Gpat4, Gpatch1, Gpatch2, Gpbp1l1, Gpi, Gpld1, Gpm6a, Gpn2, Gpnmb, Gpr107, Gpr108, Gpr137, Gpr137b, Gpr149, Gpr158, Gprc5a, Gprc5b, Gps2, Gpsm1, Gramd1c, Gramd2a, Gramd4, Grb10, Grb2, Grb7,
Greb1, Grhl1, Grhl2, Gria1, Grik3, Grin2c, Grin2d, Grip1, Grk4, Grk5, Grm7, Grsf1, Grtp1, Gsap, Gsdme, Gse1, Gss, Gstm5l, Gtf2a2, Gtf2e1, Gtf2e2, Gtf2f1, Gtf2f2, Gtf2h1, Gtf2h3,
Gtf2h4, Gtf2ird1, Gtf3c1, Gtf3c2, Gtf3c3, Gtpbp1, Gtpbp10, Gtpbp2, Gtpbp4, Gtse1, Gucy2c, Guk1, Gxylt1, Gypc, H2az1, H2bc14, Hacd3, Hace1, Hacl1, Hadhb, Hagh, Haghl, Hapln1, Hars1, Has3,
Haus5, Haus6, Hcfc1, Hcfc1r1, Hcfc2, Hcn1, Hcn3, Hdac1, Hdac6, Hdac7, Hdac8, Hdgfl3, Hdhd2, Hdhd5, Hdx, Heatr1, Heatr5a, Heatr5b, Hectd4, Helq, Helz, Helz2, Heph, Herc1, Herc2,
Herc3, Herc6, Herpud1, Hes1, Hexa, Hexb, Hexd, Hhat, Hhip, Hibch, Hip1, Hipk3, Hira, Hirip3, Hivep1, Hivep2, Hivep3, Hk2, Hk3, Hlx, Hmbox1, Hmga1, Hmga2, Hmgb1, Hmgcl,
Hmgn1, Hmgn2, Hmox2, Hnrnpa3, Hnrnpc, Hnrnpk, Hnrnpl, Hnrnpll, Hnrnpm, Hnrnpr, Hnrnpu, Homer3, Hook1, Hormad1, Hps3, Hpse2, Hrg, Hrh1, Hrob, Hs1bp3, Hsd17b12, Hsd17b6, Hsd3b2, Hsdl1, Hsdl2,
Hsf1, Hsf4, Hsp90ab1, Hsp90b1, Hspa4, Hspa5, Hspa8, Hspa9, Hsph1, Htatip2, Htr7, Htra1, Htra4, Huwe1, Hyal1, Hyal3, Hyal4, Hydin, Hyou1, Iars1, Iars2, Iba57, Ibtk, Ice1, Id1,
Idh3a, Idh3b, Idi2, Ier3ip1-ps1, Ifi27l2a, Ifi35, Ifitm3, Ifnar1, Ifngr2, Ifrd1, Ifrd2, Ift122, Ift20, Ift52, Ift54, Ift56, Ift88, Iftap, Igdcc4, Igf1r, Igf2r, Igflr1, Ighmbp2, Igsf10, Igsf8,
Ikbkb, Ikzf3, Ikzf4, Il10ra, Il15ra, Il17rc, Il18bp, Il1rapl2, Il1rl2, Il20rb, Il36g, Il3ra, Il6, Il9r, Ilf2, Ilf3, Impa1, Inava, Inip, Ino80, Ino80d, Inpp4a, Inpp5f, Inpp5j, Inppl1,
Insig1, Insl6, Ints1, Ints11, Ints13, Ints14, Ints3, Ints4, Ints7, Ints8, Ints9, Ip6k1, Ipo13, Ipo5, Ipo7, Ipo8, Ipo9, Ippk, Iqcc, Iqgap1, Iqgap3, Irag1, Irak1, Irak2, Irak3,
Irak4, Irf2, Irf3, Irf9, Isoc1, Isyna1, Itch, Itfg2, Itga11, Itga2b, Itga3, Itga8, Itgal, Itgav, Itgb1bp1, Itgb3bp, Itgb8, Itih5, Itm2c, Itpk1, Itpkb, Itpr3, Itprid2, Itsn2, Iws1,
Jag1, Jak1, Jarid2, Jcad, Jph1, Jph2, Jtb, Kalrn, Kank1, Kank2, Kank4, Kansl1, Kash5, Kat14, Kat5, Kat7, Katna1, Katnal2, Katnbl1, Kazald1, Kazn, Kbtbd3, Kcnab3, Kcnh7, Kcnh8,
Kcnip3, Kcnk18, Kcnk2, Kcnmb3, Kcnn4, Kcnq3, Kcnq4, Kcns3, Kctd19, Kctd20, Kdelr1, Kdelr3, Kdm1b, Kdm2a, Kdm2b, Kdm3a, Kdm5a, Kdm5c, Kdm6b, Khdc4, Khdrbs3, Khnyn, Khsrp, Kiaa0319l, Kiaa1328,
Kidins220, Kif13a, Kif13b, Kif14, Kif15, Kif16b, Kif20a, Kif21a, Kif21b, Kif23, Kif24, Kif26b, Kif27, Kif2a, Kif2c, Kif3b, Kif4a, Kif6, Kif9, Kifap3, Kifbp, Kifc1, Kifc3, Kin, Klc1,
Klc4, Klhdc10, Klhl13, Klhl17, Klhl22, Klhl36, Klhl5, Klhl6, Klrb1a, Klrc1, Klrg1, Kmt2e, Kng1, Knl1, Kntc1, Kpna2, Kpna5, Kpnb1, Kptn, Kri1, Krr1, Krt1, Krt14, Krt19, Krt33a,
Krt36, Krt7, Krt76, Krtcap3, Ksr1, Ksr2, Ktn1, Kynu, L1cam, L3mbtl1, Lama1, Lama3, Lama4, Lama5, Lamb2, Lamc1, Lancl2, Laptm4a, Laptm4b, Larp4, Larp4b, Lars1, Lars2, Lats1, Lca5,
Lcat, Lcn2, Lef1, Lemd3, Leng8, Letmd1, Lfng, Lgals5, Lgr5, Lgr6, Lhb, Lias, Lilrb4, Lima1, Limch1, Limd1, Limk2, Llgl1, Llgl2, Llph, Lmbr1l, Lmbrd2, Lmcd1, Lmln, Lmna,
Lmnb1, Lmo4, Lmo7, Lmtk2, Lnp1, LOC100909998, LOC103691076, Lonp1, Lonrf2, Lpar3, Lpin2, Lpp, Lpxn, Lrch1, Lrch3, Lrch4, Lrfn3, Lrguk, Lrig1, Lrig2, Lrp1, Lrp10, Lrp1b, Lrp5, Lrp6,
Lrp8, Lrpap1, Lrrc23, Lrrc27, Lrrc28, Lrrc36, Lrrc37a, Lrrc41, Lrrc42, Lrrc43, Lrrc45, Lrrc7, Lrrc71, Lrrc8d, Lrriq1, Lrsam1, Lsg1, Lsm1, Lsm10, Lsm14a, Lsm14b, Ltap1, Ltbp1, Ltbp3, Ltv1,
Luc7l1, Luzp1, Ly6g5b, Lypd3, Lypd6b, Lyst, Lyzl4, Lzic, Lzts2, M6pr, Mab21l3, Mab21l4, Macc1, Macf1, Macir, Maco1, Macroh2a1, Macroh2a2, Mad1l1, Mad2l1, Mad2l1bp, Madd, Maf1, Magec2, Maged2,
Magi1, Magi3, Magoh, Mak, Mamdc4, Maml1, Man1a2, Man1c1, Man2a2, Man2c1, Map2k1, Map2k5, Map2k6, Map3k1, Map3k12, Map3k14, Map3k3, Map3k4, Map3k5, Map4, Map4k3, Map4k4, Map4k5, Map7, Map7d1,
Mapk13, Mapk8ip1, Mapk8ip3, Mapkapk2, Mapkapk3, Mapkapk5, Mapkbp1, Marchf1, Marchf6, Marchf7, Marf1, Mark1, Mark2, Mark4, Mars1, Marveld3, Masp1, Mast2, Mast3, Mastl, Mat2a, Mat2b, Matcap2, Matn2, Mbd1,
Mbd4, Mbd5, Mbd6, Mbnl1, Mbnl2, Mboat1, Mboat7, Mbp, Mbtd1, Mbtps1, Mccc1, Mccc2, Mcm2, Mcm3ap, Mcm4, Mcm5, Mcm6, Mcm7, Mcm8, Mcm9, Mcmdc2, Mdfi, Mdn1, Me2, Mea1,
Mecom, Med12, Med12l, Med13, Med13l, Med16, Med17, Med22, Med24, Med4, Med8, Mef2a, Megf8, Megf9, Meis2, Mep1a, Mepce, Mesd, Metap1d, Mettl13, Mettl15, Mettl25, Mettl26, Mettl3, Mettl4,
Mettl5, Mettl6, Mettl9, Mff, Mfge8, Mfn2, Mfsd1, Mfsd2a, Mfsd8, Mgam, Mgrn1, Mgst3, Mia2, Mia3, Mib2, Mical1, Mical2, Micall1, Mien1, Mier1, Mif4gd, Mill1, Mindy1, Mipol1, Mis18a,
Mis18bp1, Mkks, Mkrn1, Mkrn2, Mlec, Mlf2, Mllt6, Mlph, Mmab, Mme, Mmp17, Mmp28, Mmrn1, Mns1, Mnt, Mob3a, Mocos, Mok, Mon1b, Morc2, Morc3, Morn1, Mospd1, Mospd2, Mospd3,
Mov10, Mov10l1, Moxd1, Mpdu1, Mpdz, Mpg, Mphosph10, Mphosph6, Mphosph8, Mpp4, Mprip, Mpv17l2, Mpzl3, Mr1, Mras, Mrm1, Mro, Mroh1, Mrpl13, Mrpl16, Mrpl18, Mrpl2, Mrpl21, Mrpl24, Mrpl3,
Mrpl32, Mrpl39, Mrpl4, Mrpl46, Mrpl49, Mrpl58, Mrpl9, Mrps12, Mrps17, Mrps2, Mrtfa, Mrtfb, Mrto4, Msantd2, Msi2, Msl1, Msl3, Mst1, Mst1r, Mt4, Mta1, Mta2, Mtch1, Mtch2, Mtcl1,
Mtcl2, Mtf1, Mtf2, Mtfmt, Mtg1, Mthfd1l, Mtif2, Mtmr10, Mtmr11, Mtmr2, Mtmr6, Mtpap, Mtrex, Mtrf1, Mtus1, Muc17, Muc20, Muc4, Mus81, Musk, Mvb12a, Mvd, Mvp, Mx1, Mybl2,
Mybpc1, Mycbp2, Myh13, Myh14, Myh6, Myh9, Myl12a, Myl12b, Myl6, Mylk, Mylk4, Mynn, Myo10, Myo18a, Myo19, Myo1b, Myo1c, Myo1d, Myo1e, Myo1f, Myo1g, Myo3b, Myo5a, Myo5b, Myo5c,
Myof, Myom3, Myoz1, N4bp1, Naaladl2, Naca, Nadk, Nadsyn1, Nae1, Naglu, Nampt, Nap1l4, Napepld, Naprt, Napsa, Narf, Nat10, Nat9, Nav2, Nbas, Nbea, Nbeal1, Nbn, Nbr1, Ncald,
Ncapd2, Ncapd3, Ncdn, Ncf2, Nckap1, Ncoa2, Ncoa3, Ncoa4, Ncoa5, Ncoa6, Ncoa7, Ncor2, Nde1, Ndfip2, Ndrg1, Ndrg2, Ndrg3, Ndrg4, Ndst1, Ndufa13, Ndufa6, Ndufaf6, Ndufaf7, Ndufb7, Ndufs1,
Neb, Necap2, Neil1, Nek11, Nek4, Nek6, Nelfa, Nelfe, Nemf, Net1, Neto2, Nfat5, Nfatc1, Nfatc3, Nfia, Nfic, Nfil3, Nfkb2, Nfkbia, Nfkbid, Nfkbie, Nfkbiz, Nfrkb, Nfx1, Nfyb,
Nfyc, Ngdn, Ngly1, Nhej1, Nhlh1, Nhsl3, Niban1, Niban2, Nid1, Nin, Ninl, Nip7, Nipal1, Nipal3, Nipbl, Nipsnap1, Nipsnap3b, Nkd2, Nle1, Nlgn1, Nlgn2, Nln, Nlrc5, Nlrp1a, Nlrp2,
Nlrx1, Nmd3, Nme3, Nme6, Nme7, Nmi, Nmral1, Nmt1, Nmt2, Nnmt, Nnt, Nob1, Noc2l, Noc3l, Noc4l, Nod1, Nod2, Nol12, Nol6, Nol9, Nono, Nop2, Nop56, Nop58, Nopchap1,
Nosip, Notch2, Notch3, Notch4, Noxa1, Npas2, Npat, Npc1, Npr1, Nprl2, Nqo2, Nr1d1, Nr1d2, Nr1h3, Nr1i3, Nr2c1, Nr2c2, Nr2f2, Nr3c1, Nr4a1, Nrap, Nrbp1, Nrdc, Nrg1, Nrg2,
Nrn1, Nrp1, Nrxn3, Nsd1, Nsfl1c, Nsmaf, Nsmf, Nsun2, Nt5c1a, Nt5c2, Nt5dc1, Nt5dc2, Nt5dc3, Ntng2, Ntrk2, Nubp1, Nubp2, Nucb1, Nucks1, Nudcd1, Nudt11, Nudt13, Nudt14, Nudt17, Nudt18,
Nudt5, Nuf2, Nufip1, Numa1, Nup107, Nup153, Nup155, Nup160, Nup188, Nup205, Nup210, Nup210l, Nup214, Nup62cl, Nup85, Nup93, Nup98, Nutf2, Nwd1, Nxf1, Nxph2, Nyap1, Oard1, Oas1a, Oas2,
Oas3, Oaz2, Obscn, Ocel1, Odad2, Odad4, Odc1, Odf2, Odf2l, Odr4, Oip5, Oit3, Olfm2, Olfml3, Opa3, Ophn1, Opn3, Oprl1, Or9q1, Orc1, Os9, Osbpl3, Osbpl8, Osbpl9, Oscp1,
Osmr, Ostc, Ostf1, Otof, Otub1, Otud7b, Otx1, Ovch2, Oxr1, P3h2, P4hb, P4htm, Pa2g4, Pabpc1l, Pabpc4, Pacc1, Pacrg, Pacs1, Padi1, Padi3, Pafah2, Pag1, Pak2, Pam, Pamr1,
Pan2, Pan3, Pank2, Pank3, Paox, Papln, Papola, Papolg, Pard3, Pard3b, Park7, Parp1, Parp10, Parp12, Parp14, Parp2, Parp4, Parp8, Pasd1, Pask, Patj, Pax6, Pax7, Paxx, Pbrm1,
Pbx2, Pbx3, Pbxip1, Pcbp2, Pcca, Pccb, Pcdh17, Pced1a, Pced1b, Pcf11, Pcid2, Pclo, Pcmtd2, Pcna, Pcnp, Pcnx1, Pcnx3, Pcsk6, Pcsk7, Pdcd11, Pdcd2l, Pdcd6ip, Pdcl, Pde10a, Pde4d,
Pde4dip, Pde9a, Pdgfra, Pdia2, Pdia3, Pdia4, Pdia5, Pdlim5, Pdp2, Pdpr, Pdrg1, Pds5b, Pdss1, Pdxdc1, Pdzd2, Peak1, Pear1, Peli1, Peli3, Per1, Per2, Per3, Pes1, Pfas, Pfdn5,
Pfkfb3, Pfkl, Pfkm, Pgap2, Pgap3, Pgbd1, Pgk1, Pglyrp3, Pgm1, Pgm2l1, Pgm5, Pgs1, Phactr1, Phactr2, Phactr3, Phaf1, Phax, Phc2, Phc3, Phf1, Phf10, Phf13, Phf20, Phf20l1, Phf23,
Phf3, Phf6, Phf8, Phka2, Phkb, Phldb2, Phlpp1, Phlpp2, Phrf1, Phtf1, Phykpl, Pi15, Pi16, Pi4ka, Pias4, Pibf1, Pick1, Piezo2, Piga, Pigf, Pigk, Pigs, Pigu, Pih1d1, Pik3c2b,
Pik3c3, Pik3ca, Pik3cg, Pik3ip1, Pik3r1, Pik3r4, Pikfyve, Pilra, Pip4k2a, Pip4k2b, Pip4k2c, Pip4p1, Pip5k1c, Pip5kl1, Pirb, Pithd1, Pitpnm1, Pitrm1, Pja2, Pkd1, Pkd1l2, Pkd2, Pkhd1, Pkia, Pkn2,
Pkn3, Pkp3, Pkp4, Pla2g2f, Pla2g3, Pla2g4f, Pla2g6, Pla2r1, Plaa, Plat, Plb1, Plbd1, Plbd2, Plcb2, Plcb3, Plcb4, Plcd1, Plcd3, Plce1, Plcg1, Plch1, Plch2, Pld4, Pld6, Plec,
Plekha6, Plekha7, Plekha8, Plekhg1, Plekhg4, Plekhg5, Plekhg7, Plekhh3, Plekhm1, Plg, Plin2, Plin3, Plin4, Plin5, Plk3, Plk4, Plpbp, Plrg1, Pls3, Plscr4, Plxna1, Plxna2, Plxna4, Plxnb2, Plxnb3,
Plxnc1, Plxnd1, Pm20d2, Pmfbp1, Pml, Pmm2, Pmpca, Pmpcb, Pms1, Pnpla6, Pnpla7, Pnpla8, Pnpt1, Podnl1, Pofut2, Pofut3, Pofut4, Pogk, Poglut1, Pola2, Pold3, Poldip3, Pole4, Polg, Polh,
Poll, Polm, Poln, Polq, Polr1a, Polr1b, Polr1c, Polr1e, Polr2a, Polr2b, Polr2e, Polr2g, Polr2i, Polr2j, Pomt1, Pomt2, Pop4, Postn, Pot1, Pou2f1, Ppa2, Ppef1, Ppfia1, Ppfia3, Ppfibp1,
Ppfibp2, Ppib, Ppih, Ppil6, Ppip5k1, Ppip5k2, Ppl, Ppm1b, Ppm1d, Ppme1, Ppox, Ppp1r10, Ppp1r12b, Ppp1r12c, Ppp1r13l, Ppp1r1a, Ppp1r35, Ppp1r9b, Ppp2r1a, Ppp2r1b, Ppp2r2a, Ppp2r2c, Ppp2r3b, Ppp2r5d, Ppp2r5e,
Ppp3ca, Ppp3cb, Ppp4c, Ppp4r1, Ppp4r3a, Ppp4r4, Ppp5c, Ppp6c, Ppp6r1, Ppp6r2, Pprc1, Pradc1, Prag1, Pram1, Prb3, Prcp, Prdm1, Prdm10, Prdm11, Prdm5, Prdx1, Prdx3, Prdx5, Prdx6, Preb,
Prex1, Prex2, Prim2, Prkaa1, Prkab1, Prkacb, Prkag2, Prkar1b, Prkch, Prkci, Prkcsh, Prkd3, Prkdc, Prkn, Prkra, Prmt2, Prmt5, Prmt7, Proca1, Prom2, Prpf18, Prpf19, Prpf3, Prpf40a, Prpf40b,
Prpf8, Prr11, Prr14, Prr3, Prrc1, Prrc2a, Prss12, Prss36, Prss50, Prtfdc1, Prtg, Psat1, Psd, Psd2, Psen1, Psen2, Psip1, Pskh1, Psma1, Psma4, Psmb10, Psmb4, Psmb9, Psmc1, Psmc3,
Psmc3ip, Psmc4, Psmc6, Psmd1, Psmd12, Psmd13, Psmd2, Psmd3, Psmd9, Psme1, Psme3, Psme4, Psmf1, Pstpip2, Ptbp2, Ptcd2, Ptcd3, Ptdss1, Ptges2, Ptges3, Ptgfrn, Ptgis, Ptk2, Ptk2b, Ptma,
Ptms, Ptov1, Ptpdc1, Ptpn14, Ptpn18, Ptpn2, Ptpn21, Ptpn3, Ptpn4, Ptpn7, Ptpn9, Ptprh, Ptprk, Ptprt, Pttg1, Pttg1ip, Pum1, Pum2, Pus1, Pus10, Pus7, Pus7l, Pusl1, Pvr, Pvrig,
Pwp2, Pwwp2b, Pwwp3a, Pxdc1, Pxk, Pxmp2, Pycr3, Pygb, Pygo1, Pyroxd2, Qars1, Qki, Qng1, Qpct, Qrich1, Qtgal, Qtman, Qtrt2, Rab11a, Rab11b, Rab11fip1, Rab11fip2, Rab11fip4, Rab12, Rab13,
Rab14, Rab21, Rab25, Rab32, Rab38, Rab3a, Rab3gap1, Rab4a, Rab5a, Rab5c, Rab6a, Rabepk, Rabgap1, Rabgef1, Rabggta, Rabl3, Racgap1, Rad17, Rad21, Rad23a, Rad51b, Rad52, Radil, Rai1, Rai14,
Ralgapb, Raly, Ramp2, Ranbp1, Ranbp2, Ranbp9, Rap1b, Rap1gap, Rap1gap2, Rapgef4, Rapgef6, Raph1, Rarg, Rarres1, Rarres2, Rars2, Rasa2, Rasal1, Rasal2, Rasef, Rasgef1a, Rasgrf2, Rasgrp3, Rasip1, Rassf3,
Rassf4, Rbbp6, Rbis, Rbl1, Rbl2, Rbm10, Rbm12b, Rbm18, Rbm19, Rbm26, Rbm28, Rbm34, Rbm39, Rbm41, Rbm5, Rbm6, Rbm7, Rbms2, Rbmx, Rc3h1, Rc3h2, Rcan3, Rcc1, Rce1, Rcl1,
Rcn2, Rcor1, Rcor2, Rcor3, Rcsd1, Rdh13, Rdm1, Rec8, Recql, Recql4, Reep4, Reep5, Relb, Renbp, Reps1, Reps2, Rer1, Rere, Rergl, Resf1, Retreg1, Retreg3, Rev3l, Rexo2, Rexo4,
Rfc1, Rfc4, Rfc5, Rfng, Rftn2, Rfx1, Rgl2, Rgl3, Rgmb, Rgs6, Rhbdd1, Rhbdf1, Rhbdf2, Rhbdl1, Rhbg, Rhd, Rheb, Rhebl1, Rhot2, Rhou, Rhov, Rhpn2, Ric3, Ric8a, Rif1,
Rig1, Rilpl1, Rimklb, Rimoc1, Rims2, Rin2, Rin3, Ring1, Rint1, Riok1, Riok3, Riox2, Ripk4, Ripor1, Ripply3, Rit1, Rmdn1, Rmdn3, Rmnd1, Rnaseh1, Rnaseh2b, Rnasel, Rnaset2, Rnd3, Rnf10,
Rnf111, Rnf122, Rnf123, Rnf13, Rnf145, Rnf149, Rnf157, Rnf181, Rnf185, Rnf19b, Rnf214, Rnf215, Rnf24, Rnf4, Rnf40, Rnf44, Rnf8, Rngtt, Robo1, Robo3, Robo4, Rock1, Rock2, Rogdi, Rom1,
Rorb, Rp1l1, Rpa2, Rpap1, Rpap3, Rpf2, Rpgr, Rpgrip1, Rph3al, Rpl10a, Rpl14, Rpl18a, Rpl23, Rpl24, Rpl29, Rpl3, Rpl30, Rpl31, Rpl32, Rpl37, Rpl38, Rpl7, Rpl7l1, Rpn1, Rpn2,
Rpp30, Rpp40, Rprd2, Rps12, Rps15, Rps15a, Rps16, Rps18, Rps2, Rps21-ps1, Rps24, Rps25, Rps26, Rps27a, Rps3, Rps4x, Rps5, Rps6ka1, Rps6ka3, Rps6kb2, Rps8, Rptor, Rpusd1, Rpusd3, Rpusd4,
Rras, Rrbp1, Rreb1, Rrm2b, Rrp1, Rsad1, Rsf1, Rsph1, Rsph6a, Rspo4, Rsrc1, Rsrc2, Rsu1, RT1-A2, RT1-Bb, RT1-CE16, RT1-CE5, Rtca, Rtf1, Rtkn2, Rtn2, Rtn3, Rubcn, Rufy2, Rufy3,
Runx1t1, Runx2, Rusc1, Rusf1, Ruvbl1, Ruvbl2, Rwdd2b, Rxra, Rxrb, Rxylt1, S100a10, S100pbp, Saal1, Sack1h, Sacm1l, Safb2, Sag, Samd12, Samd13, Samd14, Samd4a, Samd4b, Samd9l, Samhd1, Samm50,
Sanbr, Sap30bp, Sarnp, Sars1, Sars2, Sart3, Saxo6, Sbf2, Sbno1, Sbno2, Scaf11, Scaf4, Scaf8, Scai, Scap, Sccpdh, Scd, Scfd2, Scgn, Scml2, Scn1a, Scn2a, Scn3a, Scn5a, Scn8a,
Scnn1b, Scpep1, Scrn1, Scrn2, Scyl3, Sdad1, Sdc1, Sdc2, Sde2, Sdf2l1, Sdf4, Sdha, Sdhaf2, Sdhaf3, Sdk1, Sdsl, Sec14l1, Sec16a, Sec22a, Sec23b, Sec23ip, Sec24c, Sec31a, Sec31b, Sec62,
Sec63, Secisbp2, Sel1l, Sel1l3, Sele, Selenon, Selenoo, Selp, Sema3a, Sema3b, Sema3c, Sema3d, Sema3e, Sema3f, Sema4a, Sema5a, Sema6a, Sema6d, Sema7a, Senp1, Senp5, Senp6, Sepsecs, Septin11, Septin12,
Septin6, Septin7, Serac1, Serinc3, Serpina4, Serpinb1a, Serpinb5, Serpinb6a, Serpinc1, Sertad4, Set, Setd1a, Setd2, Setd3, Setdb1, Setx, Sez6l, Sez6l2, Sf1, Sf3a2, Sf3a3, Sf3b2, Sf3b3, Sfi1, Sfmbt1,
Sfpq, Sfswap, Sftpa1, Sfxn1, Sfxn2, Sfxn4, Sfxn5, Sgcg, Sgip1, Sgk1, Sgk2, Sgo2, Sgsm2, Sgsm3, Sh2b1, Sh2d1b, Sh2d4a, Sh3bp5l, Sh3d19, Sh3gl1, Sh3kbp1, Sh3rf2, Sh3yl1, Shank2, Shc1,
Shcbp1, Shisa4, Shisa5, Shisal2a, Shkbp1, Shmt1, Shmt2, Shtn1, Sidt1, Sigirr, Siglec1, Sik3, Sike1, Sil1, Simc1, Sin3a, Sin3b, Sinhcaf, Sipa1l2, Sipa1l3, Siral2, Sirpa, Sirt2, Ska2, Ska3,
Skap1, Skap2, Skic2, Skic8, Skil, Skp1, Skp2, Slain1, Slamf7, Slamf8, Slc12a3, Slc12a4, Slc12a8, Slc12a9, Slc13a3, Slc15a1, Slc16a13, Slc16a3, Slc16a4, Slc16a5, Slc18b1, Slc1a1, Slc20a1, Slc22a15, Slc22a23,
Slc24a2, Slc24a3, Slc25a12, Slc25a21, Slc25a24, Slc25a25, Slc25a32, Slc25a38, Slc25a5, Slc25a5-ps11, Slc25a51, Slc26a5, Slc26a7, Slc26a9, Slc27a2, Slc27a5, Slc28a3, Slc29a2, Slc29a3, Slc2a10, Slc2a6, Slc2a8, Slc30a2, Slc30a5, Slc30a6,
Slc34a2, Slc35b3, Slc35b4, Slc35c2, Slc35f5, Slc36a1, Slc36a2, Slc37a1, Slc37a3, Slc38a10, Slc38a12, Slc38a2, Slc38a4, Slc38a6, Slc38a9, Slc39a1, Slc39a11, Slc39a8, Slc43a1, Slc43a2, Slc44a4, Slc44a5, Slc45a2, Slc46a3, Slc49a3,
Slc49a4, Slc4a1ap, Slc4a2, Slc4a3, Slc4a5, Slc4a7, Slc52a2, Slc5a7, Slc60a1, Slc66a1, Slc67a2, Slc6a11, Slc6a4, Slc71a2, Slc7a6, Slc8a1, Slc8a2, Slc8a3, Slc9a1, Slc9a4, Slc9a5, Slc9a6, Slc9b1, Slc9d1, Slco5a1,
Slmap, Sltm, Smad3, Smarca1, Smarca2, Smarca4, Smarcad1, Smarcal1, Smarcb1, Smarcc1, Smarcc2, Smarcd1, Smc2, Smc3, Smc5, Smc6, Smcr8, Smdt1, Smg1, Smg8, Smox, Smpd4, Smtn, Smyd2, Smyd4,
Smyd5, Snai1, Snai2, Snap47, Snapc1, Snf8, Snrnp27, Snrnp70, Snrpa, Snrpe, Snx1, Snx14, Snx16, Snx18, Snx25, Snx3, Snx30, Snx31, Snx7, Son, Sorbs3, Sorcs2, Sox13, Sox9, Sp140,
Spag1, Spag17, Spag5, Sparcl1, Spart, Spata17, Spata18, Spata20, Spata31c2, Spatc1, Spcs3, Spdl1, Spef2, Speg, Spen, Sphk1, Spidr, Spindoc, Spink5, Spint1, Spmip4, Spmip9, Spns1, Spns3, Spon1,
Sppl2b, Sppl3, Spring1, Sptan1, Sptbn1, Sptbn2, Sptbn5, Sptlc1, Spx, Sqle, Sra1, Srbd1, Srcap, Srcin1, Srebf1, Srgap3, Sri, Srp68, Srpk2, Srrm1, Srsf6, Ss18l1, Ssbp3, Ssh1, Ssh2,
Ssh3, Ssr2, Ssu72, Ssx2ip, St14, St3gal1, St3gal4, St6gal1, St6galnac1, St6galnac3, St6galnac5, St7, St7l, Stab1, Stab2, Stac, Stac3, Stag1, Stag3, Stambp, Stambpl1, Stap2, Stard3, Stat1, Stat2,
Stat4, Stat5b, Stat6, Stil, Stim1, Stim2, Stip1, Stk17b, Stk25, Stk32c, Stk33, Stk38l, Stkld1, Ston2, Strap, Strbp, Strip1, Strip2, Strn, Strn3, Sts, Stt3a, Stx17, Stx18, Stx4,
Stxbp1, Stxbp3, Stxbp5, Styxl2, Sufu, Sugp1, Sugp2, Sugt1, Sulf2, Sult1e1, Sumf2, Suox, Supt16h, Supt20h, Supt5h, Supt6h, Supt7l, Supv3l1, Susd2, Suz12, Svbp, Svep1, Svil, Swi5, Swt1,
Sybu, Syce1, Sycp2, Sycp2l, Syf2, Sympk, Syne1, Syne2, Syne3, Syngap1, Syngr1, Syngr2, Synj1, Synj2, Synpo, Synrg, Syt10, Syt17, Syt7, Sytl1, Sytl2, Sytl3, Syvn1, Szt2, Tab3,
Tac4, Tacc2, Taf11, Taf1a, Taf1c, Taf3, Taf4, Taf6, Taf9b, Tanc1, Tanc2, Taok2, Taok3, Tap1, Tap2, Tarbp1, Tars1, Tars2, Tasor2, Tasp1, Tbc1d10a, Tbc1d12, Tbc1d14, Tbc1d15, Tbc1d17,
Tbc1d19, Tbc1d2, Tbc1d22a, Tbc1d2b, Tbc1d31, Tbc1d8, Tbc1d8b, Tbc1d9b, Tbce, Tbl1x, Tbl1xr1, Tbl3, Tbrg1, Tbx2, Tbx4, Tc2n, Tcaim, Tcea2, Tcerg1, Tcf12, Tcf20, Tcf7l1, Tcn2, Tcp11l2, Tctn3,
Tdp1, Tdrd3, Tdrd7, Tead2, Tead3, Tec, Tekt5, Telo2, Tenm1, Tenm2, Tenm4, Tent4a, Tent4b, Terf2, Tesc, Tesk1, Tesmin, Tet1, Tex14, Tex2, Tex29, Tfap2a, Tfcp2, Tfdp2, Tfeb,
Tfip11, Tfpi2, Tfpt, Tfr2, Tg, Tgfbi, Tgfbr3, Thada, Thap12, Thap3, Thap6, Thg1l, Thoc1, Thoc2, Thoc3, Thoc5, Thsd1, Thumpd2, Thyn1, Tial1, Tiam1, Ticrr, Tigar, Tigd3, Timeless,
Timmdc1, Tinf2, Tjp1, Tjp3, Tkfc, Tlcd3a, Tle1, Tle2, Tle4, Tle5, Tle6, Tln1, Tln2, Tm7sf3, Tm9sf2, Tm9sf3, Tm9sf4, Tmc4, Tmc6, Tmc7, Tmco4, Tmco6, Tmed10, Tmed3, Tmed4,
Tmem120a, Tmem123, Tmem126a, Tmem128, Tmem131, Tmem131l, Tmem132a, Tmem134, Tmem135, Tmem171, Tmem175, Tmem176b, Tmem200a, Tmem209, Tmem214, Tmem216, Tmem218, Tmem219, Tmem222, Tmem234, Tmem237, Tmem239, Tmem245, Tmem25, Tmem263,
Tmem266, Tmem267, Tmem37, Tmem40, Tmem41a, Tmem44, Tmem45b, Tmem50a, Tmem50b, Tmem51, Tmem54, Tmem62, Tmem63a, Tmem63b, Tmem65, Tmem67, Tmem68, Tmem69, Tmem71, Tmem8b, Tmem91, Tmem94, Tmem97, Tmod1, Tmod2,
Tmod3, Tmpo, Tmprss13, Tmprss15, Tmprss4, Tmsb10, Tmsb4x, Tmtc2, Tmtc4, Tmx1, Tnc, Tnfaip1, Tnfrsf1a, Tnfrsf8, Tnfsf15, Tnfsf8, Tnik, Tnip1, Tnk1, Tnk2, Tnks, Tnpo1, Tnpo2, Tnr, Tnrc6a,
Tnrc6b, Tns3, Tns4, Tnxb, Tob1, Tom1l1, Tomm20, Tomm34, Tomm40l, Top1mt, Top3a, Tox4, Tp53bp1, Tp53bp2, Tp53rka, Tpcn2, Tph2, Tpk1, Tpm1, Tpm3, Tpp2, Tpte2, Tra2a, Tra2b, Traf2,
Traf5, Traf6, Trak1, Tram1, Trappc10, Trappc2l, Trappc8, Trappc9, Trdmt1, Trem2, Trerf1, Trim11, Trim14, Trim16, Trim2, Trim21, Trim24, Trim25, Trim27, Trim28, Trim29, Trim37, Trim38, Trim41, Trim5,
Trim54, Trim55, Trim7, Trio, Triobp, Trip10, Trip11, Trip12, Trip13, Trit1, Trmo, Trmt1, Trmt112, Trmt1l, Trmt2a, Trmt5, Trnau1ap, Trnt1, Troap, Trpc6, Trpc7, Trpm2, Trpv4, Trpv6, Tsc2,
Tsc22d1, Tsen15, Tsen2, Tsen34, Tsga13, Tshz2, Tslig2, Tsnare1, Tsnaxip1, Tspan14, Tspan15, Tspan2, Tspan31, Tspan33, Tspan8, Tsr1, Tstd2, Ttc13, Ttc14, Ttc17, Ttc19, Ttc21a, Ttc23, Ttc23l, Ttc27,
Ttc3, Ttc7a, Ttf1, Tti1, Ttk, Ttll7, Ttyh1, Ttyh2, Ttyh3, Tuba1a, Tuba1b, Tubb2b, Tubb4b, Tube1, Tubg1, Tusc3, Tut4, Tut7, Twnk, Twsg1, Txndc12, Tyk2, Tyro3, Tyrobp, Tyw5,
U2af2, Uaca, Uap1, Uba3, Uba52, Uba6, Ubac2, Ubald2, Ubap2, Ubap2l, Ubash3b, Ubc, Ube2d1, Ube2d2, Ube2d3, Ube2j2, Ube2l6, Ube2o, Ube2q1, Ube3b, Ube3d, Ube4b, Ubl5, Ubn1, Ubn2,
Ubr1, Ubr2, Ubr5, Ubr7, Ubxn4, Uchl3, Ucp3, Ufc1, Ufl1, Uggt1, Uggt2, Uhrf2, Ulk1, Umodl1, Umps, Unc13b, Unc13c, Unc13d, Unc45a, Unc50, Unc5b, Unc5cl, Unc79, Upf2, Upk1a,
Upk1b, Upk2, Uri1, Urod, Usb1, Usp10, Usp11, Usp13, Usp18, Usp20, Usp21, Usp24, Usp25, Usp28, Usp3, Usp30, Usp31, Usp32, Usp33, Usp34, Usp35, Usp36, Usp38, Usp39, Usp44,
Usp47, Usp48, Usp6nl, Usp9x, Usp9y, Uspl1, Ust, Utp11, Utp18, Utp20, Utp4, Utp6, Uty, Uvrag, Vac14, Vamp4, Vapa, Vars2, Vash1, Vat1, Vbp1, Vcam1, Vcan, Vcp, Vegfb,
Vil1, Vill, Vipr1, Vma22, Vmp1, Vps11, Vps13a, Vps13b, Vps13d, Vps16, Vps28, Vps33b, Vps35l, Vps39, Vps41, Vps45, Vps4a, Vps4b, Vps50, Vps51, Vps53, Vps72, Vps9d1, Vrk1, Vrk2,
Vrk3, Vsig1, Vti1a, Vwa8, Vwf, Wapl, Wars1, Wars2, Wasf3, Washc2c, Washc3, Washc4, Wasl, Wbp11, Wbp4, Wdfy1, Wdfy3, Wdpcp, Wdr13, Wdr24, Wdr31, Wdr35, Wdr4, Wdr41, Wdr45b,
Wdr6, Wdr73, Wdr75, Wdr76, Wdr77, Wdr83, Wdr86, Wdr88, Wdr90, Wdr91, Wdsub1, Wee1, Whr1, Wiz, Wnk4, Wnt9a, Wrap53, Wrn, Wsb1, Wt1, Wtip, Wwc3, Wwp1, Xab2, Xaf1,
Xirp2, Xpnpep3, Xpo4, Xpo5, Xpo7, Xpot, Xrcc5, Xrn1, Yaf2, Yars1, Ybey, Yeats2, Yeats4, Yif1b, Yipf1, Yipf3, Ylpm1, Yme1l1, Ypel1, Ythdf1, Ythdf2, Ywhae, Ywhag, Zbtb17, Zbtb24,
Zbtb32, Zbtb39, Zbtb40, Zbtb41, Zbtb44, Zbtb47, Zbtb7a, Zc3h12b, Zc3h12c, Zc3h18, Zc3h3, Zc3h6, Zc3h7a, Zc3h7b, Zc3hav1, Zcchc14, Zcchc17, Zcchc7, Zcchc8, Zcrb1, Zcwpw1, Zcwpw2, Zdhhc11, Zdhhc16, Zdhhc18,
Zdhhc4, Zdhhc5, Zdhhc7, Zdhhc8, Zeb2, Zfand1, Zfand2b, Zfand6, Zfat, Zfc3h1, Zfp14, Zfp2, Zfp212, Zfp213, Zfp217, Zfp219, Zfp236, Zfp239, Zfp26, Zfp260, Zfp267, Zfp27, Zfp276, Zfp280c, Zfp280d,
Zfp282, Zfp292, Zfp335, Zfp346, Zfp347, Zfp386, Zfp394, Zfp398, Zfp407, Zfp41, Zfp414, Zfp42, Zfp445, Zfp457, Zfp458, Zfp523, Zfp532, Zfp551, Zfp58, Zfp623, Zfp638, Zfp64, Zfp644, Zfp653, Zfp658,
Zfp668, Zfp683, Zfp69, Zfp692, Zfp7, Zfp74, Zfp777, Zfp831, Zfp846, Zfp862, Zfp873, Zfp937, Zfyve1, Zfyve16, Zfyve19, Zfyve21, Zfyve26, Zfyve27, Zfyve28, Zgpat, Zhx3, Zic4, Zik1, Zkscan5, Zmiz2,
Zmym4, Zmym6, Zmynd12, Zmynd8, Znf624l, Znf709l, Znf783, Zng1a, Znhit3, Znrf2, Znrf3, Zp4, Zpld1, Zranb3, Zscan20, Zwint, Zxdc, Zyg11b, Zzz3

Shown not to apply (3):
- Cyp1a1 : no association, ISO PMID:18200441
- Xrcc1 : no association, ISO PMID:17425776
- Mthfr : no association, ISO PMID:17311259

Further genes annotated to more specific terms (4):
Actl7a Birc7 Ca2 Col4a4

Identifier: DOID:11054
Synonyms: bladder cancer; bladder cancers; cancer of bladder; cancer of the bladder; malignant tumor of urinary bladder; tumor of the bladder
Parent terms: is a urinary system cancer; is a Urinary Bladder Neoplasm
Child terms with annotated genes: bladder carcinoma (11)
